Organism: Caenorhabditis elegans
Source: Alliance of Genome Resources curated wild-type expression

Genes expressed here (71):
- baz-2 (Bromodomain adjacent to zinc finger domain protein 2): (Nematoda Life Stage, in situ reporter) PMID:10850666; (Nematoda Life Stage, in situ reporter)
- pop-1 (Protein pop-1): (Nematoda Life Stage, immunohistochemistry) PMID:9458047
- nck-1 (NCK (Non-Catalytic region of tyrosine Kinase) adaptor protein family): (Nematoda Life Stage, in situ reporter) PMID:21443870
- nid-1 (Nidogen): (Nematoda Life Stage, immunohistochemistry) PMID:11071916
- egl-38 (Paired box protein 5 homolog): (L4.4 larva Ce, in situ reporter) PMID:26066484; (L4.7 larva Ce, in situ reporter) PMID:26066484; 7 more
- bam-2 (Neurexin-related protein bam-2): (Nematoda Life Stage, in situ reporter) PMID:14551437
- grl-31 (Ground-like domain-containing protein): (Nematoda Life Stage, in situ reporter) PMID:17076889
- daf-12 (Nuclear hormone receptor HR3;Nuclear hormone receptor family member daf-12): (Nematoda Life Stage, in situ reporter) PMID:10859169
- spc-1 (Spectrin alpha chain): (Nematoda Life Stage, expression assay) PMID:37396793
- dre-1 (F-box domain-containing protein;F-box protein dre-1): (Nematoda Life Stage, in situ reporter) PMID:17336909
- vab-23 (C4H2-type domain-containing protein): (Nematoda Life Stage, in situ reporter) PMID:21989912
- unc-31 (Calcium-dependent secretion activator): (Nematoda Life Stage, in situ reporter) PMID:17553987
- mab-20 (Semaphorin-2A): (Nematoda Life Stage, in situ reporter) PMID:10648234
- sqv-7 (UDP-sugar transporter sqv-7): (Nematoda Life Stage, immunohistochemistry) PMID:12391314
- lag-2 (Protein lag-2): (Nematoda Life Stage, in situ reporter) PMID:14960273
- ins-4 (putative insulin-like peptide beta-type 1): (Nematoda Life Stage, in situ reporter) PMID:11274053
- lin-36 (Protein lin-36): (Nematoda Life Stage, in situ reporter) PMID:10393123
- tat-2 (Phospholipid-transporting ATPase): (L4 larva Ce, in situ reporter) PMID:18831765
- cdh-3 (Cadherin-3): (L4.4 larva Ce, in situ reporter) PMID:26066484; (L4.5 larva Ce, in situ reporter) PMID:26066484; 12 more
- B0034.1 (Glycine rich superfamily member): (Nematoda Life Stage, in situ reporter) PMID:14516686; (adult Ce, in situ reporter) PMID:26066484
- itr-1 (Inositol 1,4,5-trisphosphate receptor itr-1): (Nematoda Life Stage, in situ reporter) PMID:10499793
- sma-1 (Spectrin beta chain): (Nematoda Life Stage, expression assay) PMID:37396793
- unc-129 (BMP-like protein unc-129): (Nematoda Life Stage, in situ reporter) PMID:9685266
- dpy-31 (Zinc metalloproteinase dpy-31): (Nematoda Life Stage, in situ reporter) PMID:15579684
- gpb-1 (Guanine nucleotide-binding protein subunit beta-1;WD_REPEATS_REGION domain-containing protein): (Nematoda Life Stage, immunohistochemistry) PMID:8752216
- ins-7 (Insulin-like peptide 7;putative insulin-like peptide beta-type 4): (Nematoda Life Stage, in situ reporter) PMID:11274053
- cht-3 (Chitinase-like protein C25A8.4): (Nematoda Life Stage, in situ reporter) PMID:11997343
- egl-18 (Putative transcription factor egl-18): (Nematoda Life Stage, in situ reporter) PMID:14975731; (Nematoda Life Stage, in situ reporter) PMID:12399309
- pepm-1 (Aminopeptidase N-like N-terminal domain-containing protein): (adult Ce, in situ reporter) PMID:26066484; (Nematoda Life Stage, in situ reporter) PMID:19104047; 1 more
- nas-37 (Zinc metalloproteinase nas-37): (Nematoda Life Stage, in situ reporter) PMID:15539494
- riok-1 (Serine/threonine-protein kinase RIO1): (Nematoda Life Stage, in situ reporter) PMID:24929033
- lin-25 (Protein lin-25): (Nematoda Life Stage, immunohistochemistry) PMID:9806929
- cog-1 (Homeobox domain-containing protein): (Nematoda Life Stage, in situ reporter) PMID:12482710
- ser-4 (G-protein coupled receptors family 1 profile domain-containing protein): (L4.9 larva Ce, in situ reporter) PMID:29891728; (L4.7 larva Ce, in situ reporter) PMID:29891728; 2 more
- sqv-1 (UDP-glucuronate decarboxylase): (Nematoda Life Stage, immunohistochemistry) PMID:12391314
- plx-1 (Sema domain-containing protein): (Nematoda Life Stage, in situ reporter) PMID:15936335; (Nematoda Life Stage, in situ reporter) PMID:11959816
- eor-2 (EOR-2): (Nematoda Life Stage, in situ reporter) PMID:12130541
- pax-3 (Paired box protein 3 homolog): (L4 larva Ce, in situ reporter) PMID:26953187
- cdf-1 (Cation diffusion facilitator family protein 1;Zinc transporter 1): (Nematoda Life Stage, in situ reporter) PMID:12015965
- sur-2 (Mediator of RNA polymerase II transcription subunit 23): (Nematoda Life Stage, in situ reporter) PMID:7557379
- alx-1 (Apoptosis-linked gene 2-interacting protein X 1): (Nematoda Life Stage, in situ reporter) PMID:16236769
- unc-73 (CRAL-TRIO domain-containing protein;DH domain-containing protein;Rho guanine nucleotide exchange factor 26;Triple functional domain protein): (Nematoda Life Stage, in situ reporter) PMID:9529254
- vang-1 (Vang-like protein): (Nematoda Life Stage, in situ reporter) PMID:18724937
- eor-1 (C2H2-type domain-containing protein;Zinc finger protein): (Nematoda Life Stage, in situ reporter) PMID:12130541
- npax-2 (Paired domain-containing protein): (Nematoda Life Stage, in situ reporter) PMID:17244357
- sel-2 (Putative neurobeachin homolog): (Nematoda Life Stage, in situ reporter) PMID:17215302
- csk-1 (Serine-threonine/tyrosine-protein kinase catalytic domain-containing protein;Tyrosine-protein kinase csk-1): (Nematoda Life Stage, in situ reporter) PMID:12527374
- src-1 (Tyrosine protein-kinase src-1): (Nematoda Life Stage, in situ reporter) PMID:12527374
- vab-10 (Calponin-homology (CH) domain-containing protein;GAR domain-containing protein;Microtubule-actin cross-linking factor 1;Nesprin-1;Spectrin beta chain): (Nematoda Life Stage, expression assay) PMID:37396793
- egl-17 (uncharacterized protein): (Nematoda Life Stage, in situ reporter) PMID:14516686; (Nematoda Life Stage, in situ reporter) PMID:12710959
- fos-1 (Transcription factor fos-1): (Nematoda Life Stage, in situ reporter) PMID:23797102
- mrp-1 (ABC-type glutathione-S-conjugate transporter): (Nematoda Life Stage, in situ reporter) PMID:15983401; (Nematoda Life Stage, in situ reporter) PMID:8947035
- perm-5 (PERMeable eggshell): (Nematoda Life Stage, in situ reporter) PMID:15749820
- evl-20 (ADP-ribosylation factor-like protein 2): (Nematoda Life Stage, in situ reporter) PMID:12015966
- par-3 (PDZ domain-containing protein;Partitioning defective protein 3): (Nematoda Life Stage, immunohistochemistry) PMID:15151982
- let-413 (PDZ domain-containing protein;Protein Scribble homolog let-413): (Nematoda Life Stage, immunohistochemistry) PMID:10878806
- sca-1 (Calcium-transporting ATPase): (Nematoda Life Stage, immunohistochemistry) PMID:11167007
- lin-11 (Protein lin-11): (Nematoda Life Stage, in situ reporter) PMID:12736204; (Nematoda Life Stage, in situ reporter) PMID:11546744
- eff-1 (Protein kinase domain-containing protein): (Nematoda Life Stage, in situ reporter) PMID:21989912
- unc-70 (Spectrin beta chain): (Nematoda Life Stage, expression assay) PMID:37396793
- sqv-4 (UDP-glucose 6-dehydrogenase): (Nematoda Life Stage, immunohistochemistry) PMID:12391315
- apx-1 (Anterior pharynx in excess protein 1;Delta-like protein;EGF-like domain-containing protein): (Nematoda Life Stage, in situ reporter) PMID:14960273
- smp-1 (Sema domain-containing protein;Semaphorin-1A): (Nematoda Life Stage, in situ reporter) PMID:15936335
- lin-3 (EGF-like domain-containing protein;Protein lin-3): (Nematoda Life Stage, in situ reporter) PMID:14660442; (Nematoda Life Stage, in situ reporter) PMID:10074449; 1 more
- rcan-1 (Calcipressin-like protein): (Nematoda Life Stage, in situ reporter) PMID:12684004
- daf-6 (SSD domain-containing protein): (L4.7 larva Ce, in situ reporter) PMID:26066484; (L4.4 larva Ce, in situ reporter) PMID:26066484; 7 more
- let-60 (Ras protein let-60): (Nematoda Life Stage, in situ reporter) PMID:9533963
- toca-1 (Transducer of Cdc42-dependent actin assembly protein 1 homolog): (Nematoda Life Stage, expression assay) PMID:28787593
- mig-2 (Ras-related C3 botulinum toxin substrate 1;Signal recognition particle protein): (Nematoda Life Stage, in situ reporter) PMID:9298900
- rfl-1 (NEDD8-activating enzyme E1 catalytic subunit): (Nematoda Life Stage, in situ reporter) PMID:19528325
- dsl-1 (Delta-like protein dsl-1): (Nematoda Life Stage, in situ reporter) PMID:14960273

Structure: vulF
adult vulval toroid cell, F, formed by fusion of precursors of lineage names P6.papl, P6.papr, P6.ppal and P6.ppar.
Identifier: WBbt:0006768
Parent terms: is a vulval cell; is a syncytium
